Organism: Homo sapiens
Source: DisGeNET, all sources
Class: Disease or Syndrome

Score below 0.1, mostly text-mined (10):
- GGT1 (gamma-glutamyltransferase 1)
- IGF1 (insulin like growth factor 1)
- TNFRSF11B (TNF receptor superfamily member 11b)
- VDR (vitamin D receptor)
- TNFSF11 (TNF superfamily member 11)
- SOST (sclerostin)
- GGTLC5P (gamma-glutamyltransferase light chain 5 pseudogene)
- GGTLC3 (gamma-glutamyltransferase light chain family member 3)
- GGT2P (gamma-glutamyltransferase 2, pseudogene)
- GGTLC4P (gamma-glutamyltransferase light chain 4 pseudogene)

Disease: Hepatic osteodystrophy
UMLS: C0264010
